Transcription factor: ZNF696 (zinc finger protein 696)
Species: Homo sapiens
Database: ChEA3 tissue library, heart
Content: genes co-expressed with the factor in samples of this tissue

Co-expressed genes (300):
VPS37D, HEXIM2, LIPT2, ZNF653, LRRC45, INTS9, ASIC4, TSNAXIP1, WDR25, LRRC27, RNF25, PEX11G, ZNF446, COP1, INO80B, EFHB, TTC21A, C10orf95, KHK, ATP5MF-PTCD1, PDE6B, PRCC, MORN1, THYN1, PRPF4,
PRRG2, MTHFSD, IFT27, SNAPC4, ZDHHC1, NHEJ1, RECQL5, FBF1, RP5-874C20.8, GCHFR, ZNF18, MPL, RTEL1, TMEM234, ZNF777, PSME1, SPAG7, LAMTOR2, PMF1-BGLAP, NPY5R, SPIN2B, CEP19, ZNF517, SLC9A5, WDR4,
ING4, TMEM39B, STYXL1, CREB3L4, STK32C, TBC1D10C, RPGRIP1, TSNARE1, MAGOH, ARPC4-TTLL3, ZBTB17, ZNF346, VASP, ZNF2, ZNF34, PIH1D1, NOP10, LHX9, ABHD6, LY86, GET3, ZIM2, ZFP69, IL36R, ZNF622,
ZNF222, SHLD1, PFN4, ZCWPW1, NAA80, CCDC167, FAM149A, ACTR5, CEACAM21, ZFP91-CNTF, DCPS, CCDC9, TYSND1, GLMN, PRMT1, PAK3, CLCNKA, AC002985.3, RP11-1012A1.4, SUGP1, CCDC61, IFT140, UBE2M, KIF19, RHPN1,
ELL3, CHURC1-FNTB, LYG1, INMT-MINDY4, CTD-2583A14.10, IFT54, CA9, ACY1, GLT1D1, CDKN2AIP, VILL, KLHDC9, CATSPER3, NPM2, TOP6BL, LRRC23, PPAN, WASHC3, PARD6A, SCNN1D, RP1-101G11.2, CHCHD6, DDRGK1, KLHL2, NOX3,
EAF2, GMDS, TSKS, NDOR1, SKAP1, TSEN2P1, PLCD1, IGLV8-61, IGHV5-51, LRP5L, JMJD4, ZSWIM5, C8G, EBNA1BP2, HCST, FARSA, NCAPH2, ZFYVE21, NOC4L, KRABD1, CRTAM, PPP1R36, AQP7P3, MON1A, ZNF879,
ZMYND15, CNTN2, CDKN3, CCDC102A, ADCK2, ZNF707, ZHX1-C8orf76, MTMR14, TMEM25, ZNF775, PSMB7, PTPRA, SNRPD2, NFRKB, NMB, POLM, WSCD2, NTHL1, ATOX1, ZNF670, AC008074.1, PSME3, DALRD3, KATNB1, IMP4,
ALOX15B, PRIMPOL, RGS14, TFPT, EHF, AIRIM, ARMC7, CCDC62, THSD7B, KIF7, RBM34, CCDC158, SMG8, SLC35G1, EIPR1, CSTF2, CCDC47, EXOC3L4, TMEM63C, SLC25A3, RFXANK, CTNNBL1, VPS16, NRBP1, CFAP161,
PBDC1, CD81, ZNF221, ZNF576, ZNF45, PSAP, S100A2, TSLIG2, CD247, GDAP1, AURKC, ZNF223, DTX2P1, TTC12, CASTOR1, AC084219.2, MCF2, RP11-343C2.11, VWA3A, RBAK-RBAKDN, MAD1L1, RP11-793H13.10, NPHP4, FANCE, DPEP2,
TRNAU1AP, CREB3, COX7A2, AFMID, CALCR, COX7A1, EIF1, TMEM217, PARN, DZANK1, GPX4, LHPP, ZNF846, MARK2, KIF17, ALKBH3, ZNF74, TREM2, FAH, WDR49, ZNF212, CRYZ, INTS14, KAT5, ADAMTS7P1,
STOML2, C1orf54, HELQ, POLL, ELP3, METTL9, FCRL1, FGD1, CCDC120, RNASEH2B, IFT74, RAPGEFL1, TIMM10B, GDPD1, DMAP1, GTF3C1, BTBD8, SGF29, TRPC4AP, PIGO, REEP4, INPPL1, TRAIP, AGMO, DNAAF11,
SLC25A33, ENDOV, PLA2G12B, RTN2, HAUS8, PLS1, HROB, STRA13, LRRC34, GALM, MRPS22, CCDC22, LRWD1, PDCD7, TOE1, PRDX5, CAPN14, TXNRD3, CES1P1, CHST10, PUSL1, COPE, MAP7D1, PRMT2, TAB1
